Organism: Mus musculus
Source: Mouse Genome Informatics, Mammalian Phenotype annotations of single-gene genotypes

Genes whose perturbation gives this phenotype (2):
- Bicd2 (BICD cargo adaptor 2): Bicd2<tm1.1Hgrd>/Bicd2<tm1.1Hgrd> PMID:24614806
- Cntn1 (contactin 1): Cntn1<tm1Brns>/Cntn1<tm1Brns> PMID:10595523

Phenotype: abnormal cerebellar Golgi cell morphology
any structural anomaly of the population of large inhibitory GABAergic interneurons found in the cerebellar internal granule layer which act by altering the mossy fibre - granule cell synapse; the main synapse made by these cells is a synapse onto the mossy fibre - granule cell excitatory synapse in a glomerulus, which is composed of the mossy fibre terminal, granule cell dendrites, and golgi terminal and is enclosed by a glial coat
Identifier: MP:0009512
Synonyms: abnormal Golgi cell
Parent terms: is a abnormal cerebellar granule layer morphology; is a abnormal GABAergic neuron morphology
